Gene set: ZNF768 human tf ARCHS4 coexpression
Species: Homo sapiens
Database: Enrichr library ARCHS4 TFs Coexp
Set type: genes whose expression correlates most with the named gene across public RNA-seq samples
Resource: http://amp.pharm.mssm.edu/archs4

Genes (299):
UBQLN4, U2AF2, PPP6R1, ZNF512B, DAZAP1, NELFB, YBX3, SRCAP, PLEKHM2, PCNX3, ATXN7L3, CYC1, NEURL4, AP1B1, GSK3A, RAB35, TRAF7, CTDNEP1, SMPD4, LMNB2, SND1, SUPT5H, ATN1, LRP3, HNRNPUL2-BSCL2,
ATXN2L, KHSRP, PTOV1, RAVER1, P4HB, BTBD2, SBF1, SCAF1, LONP1, GBF1, ANAPC2, GIPC1, H1-10, RAI1, PSMD3, WDR5, LZTS2, PFKL, TMUB1, DVL1, AC005943.2, PRPF19, EDC4, EIF3G, POLRMT,
ARFGAP1, DUS1L, EEF2, USP19, PTBP1, HNRNPAB, SMG5, NFE2L1, APH1A, TTLL12, ERF, CIC, SH3GL1, HNRNPUL1, GTF3C1, TMEM94, MOGS, STUB1, MTA2, FKBP4, ACIN1, PRRC2A, MBD3, REPIN1, HNRNPL,
ZNF358, DLST, INCENP, TBC1D9B, WIZ, MAST2, H2AX, USF2, YKT6, KIAA2013, STRN4, SH3GLB2, GCN1, IRF2BP1, CPSF1, CHTF8, ILF3, ZNF865, GANAB, ZNF598, SF3A2, MAP7D1, SSRP1, HCFC1, PRKCSH,
INPPL1, ARHGDIA, EMD, CERS2, INO80E, PRKACA, GJD3, VARS1, PIK3R2, ADAM15, BRD2, SPINDOC, SUPT6H, ZNF282, PES1, SLC25A10, DAPK3, SLC1A5, PIEZO1, PPP1R14B, ALYREF, TMEM259, TPRN, LRRC45, NOMO1,
RAB1B, PRPF8, RPL23AP42, AXIN1, STK11, SETD1A, FLII, MFN2, FBXW5, GRINA, FOXC1, CENPB, CAPNS1, DCAF15, CDK16, SLC2A4RG, SLC4A2, CUEDC1, SMARCD1, CARM1, ZNF777, MYBBP1A, REXO1, IRAK1, DDX54,
LRFN4, UBE2S, CDC34, IPO4, MCM2, THOP1, SDF4, RPS6KA4, EIF4G1, FBXL19, CLPTM1, ATF4, SYMPK, UPF1, DHX37, PTPA, FOXK2, PACSIN3, KAT2A, SNRNP70, ZBTB12, POM121, RABL6, RPS17, PPP5C,
OGDH, AKT1S1, HIRA, TNPO2, ANKRD52, CLUH, RPL8, SCYL1, NACC1, RPS2, CHERP, POLD1, FBRS, TAOK2, BSG, RBM42, NOP9, ZNF703, UBE2M, TMEM250, XAB2, PAQR4, UBA1, SLC27A4, ATAD3A,
SMARCD2, STK25, HSF1, SREBF2, NCLN, MAP2K2, YBX1, MEN1, BLTP2, KDM5C, SRF, LSM14B, GNB2, MRPL12, RHOT2, SENP3, RNF40, SEC16A, TRIM28, KIF1C, ENTR1, RAD23B, PLXNB2, TOMM40, ATP2A2,
DHX38, AKT1, TUFM, SLC39A7, RAB5C, PHB2, RPS2P5, FASTK, ACADVL, AL589743.1, USP5, ZC3H7B, MACROD1, ZNF787, SCRIB, RNF187, CSNK1E, PRRC2B, RAD23A, RPL29, PTGES2, CSNK1G2, RECQL4, SF3A1, PTPRU,
TAF15, PKN1, KLF16, CIZ1, EIF3B, MTA1, UBALD1, EEF1A2, TELO2, NOC2L, AP3D1, DNM2, FBRSL1, TMEM129, PTPN23, SRRT, CAPN15, NME2, CDC37, CCAR2, ELK1, ZNF664, GTPBP6, MGAT4B, HOXD13,
HDLBP, RAC3, CHMP4B, CPTP, ILRUN, EIF4H, BAG6, CNOT3, INTS1, B4GALT2, ESRRA, CTB-50L17.10, UBTF, BOP1, FZR1, SF3B2, EIF3C, SART1, CDT1, HDGF, NCOR2, TRAP1, SZRD1, RUSF1
